Organism: Canis lupus familiaris
Source: Gene Ontology annotations
Aspect: biological process
Evidence codes: IEA electronic annotation

Genes annotated directly (2):
- ABCB6 (ATP binding cassette subfamily B member 6): involved in, IEA
- ABCC5 (ATP binding cassette subfamily C member 5): involved in, IEA

GO term: heme transmembrane transport
The process in which heme, any compound of iron complexed in a porphyrin (tetrapyrrole) ring, is transported from one side of a membrane to the other by means of some agent such as a transporter or pore.
Identifier: GO:0035351
Synonyms: heme membrane transport
Parent terms: is a heme transport; is a iron ion transmembrane transport
